Organism: Homo sapiens
Source: Human Protein Atlas

Genes (7):
- DIO3 (iodothyronine deiodinase 3)
- DIO1 (iodothyronine deiodinase 1)
- TPO (thyroid peroxidase)
- DUOX1 (dual oxidase 1)
- TG (thyroglobulin)
- DUOX2 (dual oxidase 2)
- DIO2 (iodothyronine deiodinase 2)

Gene class: Thyroid hormones biosynthesis
